neck
Drosophila melanogaster, FlyBase phenotype annotations (phenotypic class, or the anatomical structure affected)

Structure connecting the head to the body, through which the esophagus, cervical connective, two salivary gland ducts, two tracheal trunks and two stomodeal nerves pass.

Identifier: FBbt:00004550
Parent terms: is a organism subdivision; part of adult prothoracic segment

Genes whose perturbation gives this phenotype (1):
- tta (tetanic): tta<1> PMID:12106145
